Organism: Homo sapiens
Source: Enrichr library PFOCR Pathways 2023
Set type: genes read from a pathway figure of a published paper
Resource: https://pfocr.wikipathways.org/

Genes (11):
- ARRB2 (arrestin beta 2)
- EREG (epiregulin)
- CCN2 (cellular communication network factor 2)
- PIK3CD (phosphatidylinositol-4,5-bisphosphate 3-kinase catalytic subunit delta)
- SOCS3 (suppressor of cytokine signaling 3)
- RUNX1 (RUNX family transcription factor 1)
- COL8A1 (collagen type VIII alpha 1 chain)
- CYSLTR1 (cysteinyl leukotriene receptor 1)
- PIM1 (Pim-1 proto-oncogene, serine/threonine kinase)
- CMPK2 (cytidine/uridine monophosphate kinase 2)
- SERPINE1 (serpin family E member 1)

Gene set: PMC3819657 F3
Study: PMC3819657
